# petite

Organism: Saccharomyces cerevisiae S288C
Source: Saccharomyces Genome Database phenotype annotations
Aspect: observable

The formation of smaller than wild-type colonies on fermentable carbon sources (e.g., glucose), due to a respiratory defect. The respiratory defect could result from mutation or loss of the mitochondrial genome, or from a nuclear mutation affecting respiration. The fermentation of glucose produces ethanol, which is metabolized by the respiratory pathway in wild-type cells and contributes to colony size; respiratory-deficient mutants are unable to utilize this ethanol.

Genes whose perturbation gives this phenotype (71):
- FMP30 (N-acetylphosphatidylethanolamine-hydrolyzing phospholipase D): overexpression, classical genetics, elevated rate of petite formation PMID:35779633
- DIN7 (exodeoxyribonuclease DIN7): null, classical genetics PMID:18540090
- MAM33 (Mam33p): null, classical genetics PMID:9305894
- YFH1 (ferroxidase): null, classical genetics PMID:9241271
- COX1 (cytochrome c oxidase subunit 1): null, classical genetics PMID:9724417
- MDM10 (Mdm10p): reduction of function, classical genetics, non-fermentable carbon source, increased rate of formation of p0 and p- cells when grown on glycerol-containing media PMID:12454062
- AIM19 (Aim19p): overexpression, classical genetics, elevated rate of petite formation PMID:35779633
- PET54 (Pet54p): null, classical genetics PMID:3030734
- GLO1 (lactoylglutathione lyase GLO1): null, classical genetics PMID:6343368
- MRPS12 (mitochondrial 37S ribosomal protein uS12m MRPS12): null, classical genetics PMID:11780787
- ISC1 (inositol phosphosphingolipid phospholipase): null, classical genetics, YPGE (yeast peptone glycerol ethanol media) PMID:17880915; null, classical genetics, elevated temperature (39°C) PMID:17880915
- MET7 (tetrahydrofolate synthase): null, classical genetics, inability to use glycerol as a carbon source; partially suppressed by inactivation of UNG1 PMID:31647103
- FRM2 (type II nitroreductase): null, classical genetics PMID:19904831
- PET9 (ADP/ATP carrier protein PET9): gain of function, heterozygous diploid PMID:28947214
- MMM1 (ERMES complex subunit MMM1): reduction of function, classical genetics, non-fermentable carbon source, increased rate of formation of p0 and p- cells when grown on glycerol-containing media PMID:12454062
- AEP1 (Aep1p): overexpression, classical genetics, elevated rate of petite formation PMID:35779633
- DIC1 (Dic1p): null, classical genetics, glycerol | elevated temperature (37°C) PMID:29211846
- SDH1 (succinate dehydrogenase flavoprotein subunit SDH1): null, classical genetics PMID:1511876
- FZO1 (mitofusin): null, classical genetics PMID:9786948
- COA2 (Coa2p): null, classical genetics PMID:16510898
- ERV1 (flavin-linked sulfhydryl oxidase): reduction of function, classical genetics, <15% petite in wild-type, almost 30% for erv1-R182H PMID:19409522
- RML2 (mitochondrial 54S ribosomal protein uL2m RML2): null, classical genetics, converts to rho- or rho0 cytoplasmic petite PMID:9079633
- TAZ1 (lysophosphatidylcholine acyltransferase): null, classical genetics PMID:28188263; null, classical genetics PMID:29796387
- DNM1 (dynamin-related GTPase DNM1): dominant negative, classical genetics, 50% increase in petite frequency, compared to 2% in wt at 28 deg C PMID:27328748; null, classical genetics, 50% increase in petite frequency, compared to 2% in wt at 28 deg C PMID:27328748; reduction of function, classical genetics, 25% increase in petite frequency at 28 deg C and 40% increase at 37 deg C, compared to 2% and 8% res PMID:27328748; 1 more
- ACP1 (acyl carrier protein): null, classical genetics PMID:9187370
- PIF1 (DNA helicase PIF1): null, classical genetics, 15-fold increase in the frequency of petite colony formation relative to wt PMID:8287473; reduction of function, classical genetics, 11-fold increase in the frequency of petite colony formation relative to wt PMID:8287473
- COA3 (Coa3p): null, classical genetics PMID:16510898
- HSP82 (Hsp90 family chaperone HSP82): unspecified, classical genetics PMID:37068581
- CIM1 (mitochondrial HMG-box protein CIM1): overexpression, classical genetics, fermentable carbon source, petite frequency increased to ~84% when overexpressed in cells are grown on YPD at 30°C PMID:37850632
- HMI1 (ATP-dependent 3'-5' DNA helicase): null, classical genetics, rich medium PMID:16358299
- ILV5 (ketol-acid reductoisomerase): null, classical genetics PMID:12381727; reduction of function, classical genetics PMID:12381727
- IRC3 (double-stranded DNA-dependent ATPase): dominant negative, classical genetics, significant increase in the quantity of petite colonies PMID:32735705
- CBS2 (Cbs2p): overexpression, classical genetics, elevated rate of petite formation PMID:35779633
- RNR2 (ribonucleotide-diphosphate reductase subunit RNR2): reduction of function, classical genetics, YP + 2% glucose | elevated temperature (36°C), ~65% petite compared to ~25% for wild-type PMID:34830106
- HBN1 (putative nitroreductase): null, classical genetics PMID:19904831
- SOM1 (Som1p): null, classical genetics PMID:16510898
- MDJ1 (Mdj1p): conditional, classical genetics, YPEG medium | permissive temperature (24°C) PMID:8168133
- DOA4 (ubiquitin-specific protease DOA4): conditional, classical genetics, elevated temperature (36°C) PMID:14990574
- SLM3 (tRNA-5-taurinomethyluridine 2-sulfurtransferase): null, classical genetics PMID:17706197
- CDC21 (thymidylate synthase): conditional, classical genetics, permissive temperature (23°C) PMID:19362086
- ATP2 (F1F0 ATP synthase subunit beta): activation, classical genetics, percentage of petite colonies increases relative to wt indicative of increased mtDNA instability PMID:36030696; overexpression, classical genetics, non-fermentable carbon source, percentage of petite colonies increases relative to wt indicative of increased mtDNA instability PMID:36030696
- ERG27 (3-keto-steroid reductase): null, classical genetics PMID:30553056
- IMP1 (endopeptidase catalytic subunit IMP1): null, classical genetics PMID:3015596
- FMP10 (Fmp10p): overexpression, classical genetics, elevated rate of petite formation PMID:35779633
- ABF2 (DNA-binding protein ABF2): null, classical genetics, fermentable carbon source, petite frequency increased to ~96% in the null mutant when pre-grown in glycerol-containing media fo PMID:37850632; reduction of function, classical genetics, fermentable carbon source, petite frequency increased to ~40% in the null mutant when pregrown in glycerol-containing media fol PMID:37850632; reduction of function, classical genetics, YPD, petite frequency increased to ~83% following growth for ~ 20 hrs on fermentable glucose-containing m PMID:37850632; 4 more
- OMS1 (putative RNA methyltransferase): null, classical genetics PMID:18613947
- ATP6 (F1F0 ATP synthase subunit a): reduction of function, classical genetics, elevated temperature (36°C) PMID:37083953
- MSH1 (mismatch repair ATPase MSH1): null, classical genetics PMID:1334021
- MRM2 (21S rRNA (uridine2791-2'-O) methyltransferase): null, classical genetics PMID:14636587
- NFU1 (Nfu1p): null, classical genetics, proportion of petites increases to 80% in a strain expressing nfu1-C196F, an allele modeled on a pat PMID:40233434
- PCP1 (rhomboid protease PCP1): null, classical genetics, 99% petite frequency PMID:31441130; reduction of function, classical genetics, 59% petite frequency PMID:31441130; reduction of function, classical genetics, 70% petite frequency PMID:31441130; 1 more
- MTG1 (putative GTPase MTG1): null, classical genetics PMID:12808030
- COX20 (Cox20p): null, classical genetics PMID:10671482
- MBA1 (Mba1p): null, classical genetics PMID:8690083
- UPS1 (Ups1p): null, classical genetics, elevated rate of petite formation in the null mutant (76.29%) relative to wt cells (2.42%) PMID:37222845
- CCM1 (Ccm1p): null, classical genetics PMID:20124025
- TRZ1 (tRNase Z): reduction of function, classical genetics, almost 4x more petites PMID:23849775
- CBT1 (Cbt1p): null, classical genetics PMID:9339340
- ATP23 (putative metalloprotease): null, classical genetics PMID:17135288
- SYM1 (ethanol metabolism protein): reduction of function, classical genetics, elevated temperature (37°C) PMID:30273399; null, classical genetics, SC + 2% glucose, 2% ethanol | elevated temperature (37°C), ~85% petite compared to ~35% for wild-type PMID:34830106; reduction of function, classical genetics, SC + 2% glucose, 2% ethanol | elevated temperature (37°C), ~65% petite compared to ~35% for wild-type PMID:34830106
- AIM32 (Aim32p): overexpression, classical genetics, elevated rate of petite formation PMID:35779633
- NAM2 (leucine--tRNA ligase NAM2): null, classical genetics PMID:2986842
- COX10 (protoheme IX farnesyltransferase): null, classical genetics PMID:8078902
- MIP1 (DNA-directed DNA polymerase gamma MIP1): dominant negative, heterozygous diploid PMID:16368709; reduction of function, classical genetics PMID:26077851; conditional, classical genetics, non-permissive (37°C), Increased frequency compared to wild-type at non-permissive temperature of 37°C PMID:32234506; 2 more
- MNP1 (mitochondrial 54S ribosomal protein bL12m MNP1): null, classical genetics, glucose medium, small colonies on glucose as a carbon source PMID:15221522
- AIM34 (Aim34p): overexpression, classical genetics, elevated rate of petite formation PMID:35779633
- PET111 (Pet111p): null, classical genetics PMID:3034718
- DAP1 (Dap1p): null, classical genetics PMID:12684380
- VPS34 (phosphatidylinositol 3-kinase VPS34): conditional, classical genetics, YP-Glycerol | permissive temperature (24°C) PMID:10905355
- MRPL49 (mitochondrial 54S ribosomal protein bL21m MRPL49): null, classical genetics PMID:11780787
- GEF1 (Gef1p): null, classical genetics PMID:17662057

Further genes annotated to more specific terms (1):
- YPK9 (putative acid anhydride hydrolase)

Identifier: APO:0000153
Parent terms: is a respiratory metabolism
Child terms with annotated genes: petite (hydrogen peroxide) (1)
